Organism: Homo sapiens
Source: Harmonizome dataset HuBMAP ASCT+B Annotations
Set type: cell type
Association: gene-cell type associations from curated genetic association studies
Measurement: association by various assays and literature curation

Genes (8):
EDNRB, CLEC14A, CLDN5, NOTCH4, CA4, APLN, PECAM1, ECSCR

Set: Respiratory system_CT1_CAP2 aerocyte capillary aCap
Link: http://purl.obolibrary.org/obo/CL_4028003
